microRNA set: CTD-2013M15.1
Species: Homo sapiens
Database: miEAA, NPInter precursor

microRNAs (1):
hsa-mir-411
